Organism: Mus musculus
Source: miEAA, GO Annotations indirect mature

microRNAs (13):
mmu-miR-124-3p, mmu-miR-149-5p, mmu-miR-16-5p, mmu-miR-17-5p, mmu-miR-181a-5p, mmu-miR-19b-3p, mmu-miR-297a-5p, mmu-miR-30e-5p, mmu-miR-434-3p, mmu-miR-692, mmu-miR-709, mmu-miR-758-3p, mmu-miR-9-5p

microRNA set: lipid phosphatase activity (GO:0042577)
